# HBA2-related alpha thalassemia spectrum

Organism: Homo sapiens
Source: GenCC gene-disease validity submissions

Genes (1):
- HBA2 (hemoglobin subunit alpha 2): definitive (autosomal recessive, ClinGen) PMID:2079430 PMID:2430881

Identifier: MONDO:0100562
